eyelid development in camera-type eye
Canis lupus familiaris, Gene Ontology annotations

The progression of the eyelid in a camera-type eye from its formation to the mature state. The eyelid is a membranous cover that helps protect and lubricate the eye.

Identifier: GO:0061029
Parent terms: is a animal gross anatomical part developmental process; part of camera-type eye development
Aspect: biological process
Evidence codes: IEA electronic annotation

Genes annotated directly: involved in, IEA (6):
- HDAC1 (histone deacetylase 1)
- INHBA (inhibin subunit beta A)
- PRICKLE1 (prickle planar cell polarity protein 1)
- SOX11 (SRY-box transcription factor 11)
- STRA6 (signaling receptor and transporter of retinol STRA6)
- TWIST1 (twist family bHLH transcription factor 1)
